Organism: Schizosaccharomyces pombe
Source: PomBase single-locus phenotype annotations

Genes whose perturbation gives this phenotype (1):
- sam1 (S-adenosylmethionine synthetase): sam1-1 (amino_acid_mutation, Not assayed or wild type, Substance quantification) PMID:30240645; sam1-3 (amino_acid_mutation, Not assayed or wild type, Substance quantification) PMID:30240645

Phenotype: decreased cellular S-adenosyl-L-methionine level during vegetative growth
A cell phenotype observed in the vegetative growth phase of the life cycle in which the amount of S-adenosyl-L-methionine (SAM) measured in a cell is lower than normal.
Identifier: FYPO:0006695
Synonyms: decreased cellular S-adenosylmethionine level during vegetative growth; decreased cellular SAM level during vegetative growth; reduced cellular S-adenosyl-L-methionine level during vegetative growth
Parent terms: is a decreased level of substance in cell during vegetative growth
